Organism: Mus musculus
Source: Gene Ontology annotations
Aspect: molecular function
Evidence codes: IEA electronic annotation

Genes annotated directly (1):
- Mgam (maltase-glucoamylase): enables, IEA

GO term: glucan 1,4-alpha-glucosidase activity
Catalysis of the hydrolysis of terminal (1->4)-linked alpha-D-glucose residues successively from non-reducing ends of the chains with release of beta-D-glucose.
Identifier: GO:0004339
Synonyms: glucoamylase activity
Parent terms: is a alpha-glucosidase activity
